Gene list: GOBP_CARDIOLIPIN_METABOLIC_PROCESS
Species: Mus musculus
Database: MSigDB 2026.2.Mm, GO biological process
Description: cardiolipin metabolic process
Exact source: GO:0032048

Members (14):
- Spata18 (spermatogenesis associated 18)
- Hadha (hydroxyacyl-CoA dehydrogenase trifunctional multienzyme complex subunit alpha)
- Ptpmt1 (protein tyrosine phosphatase, mitochondrial 1)
- Mecp2 (methyl CpG binding protein 2)
- Pnpla8 (patatin-like phospholipase domain containing 8)
- Pgs1 (phosphatidylglycerophosphate synthase 1)
- Tafazzin (tafazzin, phospholipid-lysophospholipid transacylase)
- Lclat1 (lysocardiolipin acyltransferase 1)
- Dnajc19 (DnaJ heat shock protein family (Hsp40) member C19)
- Tamm41 (TAM41 mitochondrial translocator assembly and maintenance homolog)
- Grpel2 (GrpE-like 2, mitochondrial)
- Crls1 (cardiolipin synthase 1)
- Phb2 (prohibitin 2)
- Pla2g6 (phospholipase A2, group VI)
